Organism: Schizosaccharomyces pombe
Source: Gene Ontology annotations
Aspect: molecular function
Evidence codes: IBA biological aspect of ancestor; IEA electronic annotation; IGI genetic interaction

Genes annotated directly (1):
- bio2: enables, IGI with SGD:S000003518 PMID:10525840; IEA; IBA

GO term: biotin synthase activity
Catalysis of the reaction: (4R,5S)-dethiobiotin + [sulfur carrier]-SH + 2 reduced [2Fe-2S]-[ferredoxin] + 2 S-adenosyl-L-methionine = [sulfur carrier]-H + biotin + 2 5'-deoxyadenosine + 2 L-methionine + 2 oxidized [2Fe-2S]-[ferredoxin].
Identifier: GO:0004076
Parent terms: is a sulfurtransferase activity
